Organism: Drosophila melanogaster
Source: Gene Ontology annotations
Aspect: cellular component
Evidence codes: IDA direct assay

Genes annotated directly (1):
- cid (centromere identifier): part of, IDA PMID:10639145; IDA PMID:11483958

GO term: inner kinetochore
The region of a kinetochore closest to centromeric DNA which contains many CENP proteins organized in various subcomplexes including CENP-C, CENP-LN, CENP-HIKM, CENP-OPQUR and CENP-TWSX, but excluding the CENP-A containing heterochromatin.
Identifier: GO:0000939
Synonyms: condensed chromosome inner kinetochore; condensed nuclear chromosome inner kinetochore; inner kinetochore of condensed chromosome; inner kinetochore of condensed nuclear chromosome
Parent terms: is a protein-containing complex; part of kinetochore
